# Cervical_Rosty05_814genes

Organism: Homo sapiens
Source: GeneSigDB
Tissue: Cervical
Study organism: Human
Platform: affy_U133A
Source paper: PMID 15869706, TableS21

TableS2. SAM analysis from gene expression data of 20 cervical carcinomas. genes differentially expressed in FGFR3 mutated tumors (n = 3) compared to FGFR3 wildtype tumors (n = 17)  identified by SAM analysis

Genes (659):
CTSW, SAMSN1, MMP3, SMARCA4, PCDHGC5, DDX43, FXYD6, JAG2, PAWR, CAMK2B, ZSWIM8, ABCB1, IGKV4-1, HLA-G, AZGP1, COL19A1, CLIC2, ADAMTS5, PRIM2, ZXDA, PIN1, MAGEC1, GGT1, SLC22A3, C1S,
PALM2AKAP2, HOXD12, PMP22, PDLIM3, CYBB, DFFB, MLXIP, EIF3F, TIMP3, FRZB, IGKV1D-8, PRR16, MUC5B, AL359757.1, PCYT1B, NPY2R, RARRES2, PLAAT4, LCP1, NPAT, OTOF, POU2AF1, ADA2, MUM1, AE000661.28,
AVP, TRO, CXCR4, VCAN, BHLHE41, CD7, CSF1R, LST1, BTN3A2, IGLL5, NCF1, STAT1, BIN2, TGFB2, SERPINB9, IFNW1, TMEM176A, AC096579.7, IFI44L, HLA-DRB1, DDO, SNAP23, HPN, AP000347.4, CDH5,
DBP, FBXO17, CH25H, SOD2, HLA-DMA, TIMM17A, BTN3A3, ELMO1, CLDN3, CLIC5, FGF3, CCN4, AEBP1, ADIRF, PDGFRA, MOCOS, STEAP4, CXCL9, GABBR1, COL1A2, HLA-DQA2, GREM1, TPSAB1, FOXD1, EFCAB11,
PRSS23, NMU, FCGR3B, HLA-DPA2, TRIO, GTF2F1, EMC1, CTDSPL, PFKFB2, IGHGP, ARHGAP15, CFD, HLA-DRB3, ADGRB3, KYNU, CD53, RP11-1280I22.1, DRD4, DIO2, ADGRE2, CD4, EXOG, GJA9, RGS4, IGHA1,
RP11-478H13.2, NRCAM, AC129778.7, HPGDS, ATP2A3, CPEB1, SORBS1, MMP11, AC016745.2, HLA-B, SLC7A8, NKG7, TLK1, LRCH1, APOE, ZFP36L1, LAMA2, IGHG1, FEZF2, HSPA2, LAG3, RNF32, PTPRM, RHAG, MXD3,
TTLL4, IGLV3-25, ABCB9, COL9A3, CALML3, IGKC, IL7R, HLF, MYF6, H3C2, AC233264.4, PTGDS, CORO1A, PRDM9, HK2, ANO10, ABCF2, TAP1, IGHV3-9, GAS7, AR, PTH2R, RP1-224A6.4, PMCHL1, KLRC1,
IGHV3-21, ITGAM, IGF1, KLRD1, FMO1, RPL23AP22, IGLV3-10, LIG4, MAGEH1, COL10A1, LUM, CHRNA4, IL6, TBC1D13, VCAM1, ALDH1L1, PTGIS, OSGIN1, HLA-DMB, CYP26B1, MYO7A, PECAM1, ZXDB, TRDN, FYN,
SV2A, FNDC8, P2RY2, IBSP, GNA14, SLC6A3, RAD21L1, RAPGEF3, TRIM31, GPM6B, CORO7, ZNF235, CCL2, CTNND2, CSRP2, IGKV1D-17, GYS2, KCNJ12, F13A1, CEP170P1, CD180, CACNA1G, CXCL1, TMEM144, SGCG,
CELSR1, S100A7, DYSF, RARRES1, CYP19A1, NAV3, TGM2, CYFIP2, DLC1, FMO3, TAPBPL, RHOF, HLA-DQB1, PPFIA4, TP53AIP1, GIMAP6, DEPP1, MS4A4A, PYY, LILRA6, FKBP5, TTC21B, FADS2, IFIT1, MXD1,
POU6F2, WNT6, GRM8, TAPT1, PRKCB, KIF26B, GBP1, ELN, CYLD, HNMT, SLC49A3, SLC39A2, SEMA3E, MEP1A, AMDHD2, RGS1, AC044802.1, CACNB2, HEMK2, HLA-DRA, C1QA, P2RX5, EVI2B, RP4-560B9.4, TRPC2,
RNASET2, H2AX, HMGB3P1, HLA-DQA1, SLC4A3, BRF1, IGHV3-72, IGLJ3, MYH7, CD74, INSL3, EFEMP1, SIRT4, IGFBP2, EPHA7, CCL18, CLCN7, IDO1, EMP3, KIF17, RRP12, C8A, ACADL, ICAM1, FAM124B,
SRPK3, ADCY10, APOC1, TXNIP, FOXO3, PTP4A1, SERPINF1, MEF2C, GUCA2B, SYT1, GZMA, GPT, ZNF287, SGCD, COL6A1, PTPN12, FGFR3, AK2, EIF1AY, TRGC2, CD247, TAF13, STAT2, ZNF667, ZMYM6,
GLDC, RP11-380N8.4, MFSD12, IGHV4-61, NBR2, PALS2, EDA, ITGAL, LAT2, SAMD9, ITGAX, RNF128, WARS1, COL15A1, PADI3, FGF18, TMEM176B, SPATA31C2, TRIM2, HILPDA, ISG15, IGLV4-60, C4BPA, SLC2A3, SLC15A2,
THBS1, CD52, HLA-C, SLC6A8, LTB, FABP7, PTGS1, HPGD, EPRS1, HGF, CXCL2, IL1R2, HCG9, SLIT2, SS18, CALML5, RP4-774G10.1, CALD1, CCL5, SLC26A3, TUBB2B, ACAP1, RADX, WFDC1, EPB41L3,
DMBT1, IGKV3-20, HR, MYLK, GZMB, FCRL2, MED8, CD14, CDC42EP2, BCAM, IGHV1-69, EFCAB13, KCNE5, MSC, IGKV1-37, LMAN1, CD300A, DIAPH2, DAZ4, APOC2, KRT7, GK, ODF2, HLA-DPA1, NR1D1,
XCR1, LYZ, ISLR, SLC19A1, GPER1, GLIPR1, TSHR, HERC2P3, CCL13, IGHV1-2, CPA3, SRGN, TRAF3IP3, IGHV3-23, LIMK1, IGLV3-19, SLCO2B1, BUB1, CACNA1S, GLRX, CCL21, ACACA, IBTK, IGHV3-30, CD69,
MAGEA1, CD163, GM2A, TLR1, SLA, RPS20, ISG20, HTR2C, CD209, FYB1, PDLIM4, SORCS3, ADGRL3, PHOX2A, TNXA, CREB3L1, SULF1, CRLF1, TRPV6, C1QB, OBSL1, CSRNP3, IGLC2, NNMT, PTPN20,
HRH1, MARCO, AOAH, SLC35F5, ZBTB7C, ABCB11, ITGB5, TFF3, CHST12, CXCL13, GNLY, RRAGD, ICAM3, IL33, SOCS3, NECTIN1, COL5A2, LILRB2, CDYL, ARHGAP25, RND1, IGKV1-13, FOXN1, MSTN, TFAP2B,
CAMK1G, TNFRSF4, ZNF257, GGTLC1, ZNF124, MIR650, PTPN22, NMNAT2, FCHO1, CFB, PTPRN2, TXLNGY, MDM2, CACNA2D3, SAP30, MEOX2, SLC27A2, AE000661.11, LIF, ZIC1, MRC2, FUT9, SLC6A15, FRMPD1, MAGEB1,
CHRND, BCHE, HTR7, IGHM, RGS9, CYP3A5, BCAN, FBXO40, DLX6, NFKB2, ZSCAN18, PLA2G2A, RARG, MMP12, C1R, DAPK2, IGHV3-7, ZEB1, PDE2A, ODAM, SNX10, CRIM1, COL3A1, NDUFA7, ADAM8,
GRIK4, NHLH2, CUL3, CLSPN, ASRGL1, FNDC11, MSRB1, B4GALT6, IGHV4-34, FCGR2C, BIN1, NDRG4, HABP4, LARP4B, RRP7A, WDR48, PTPRC, AQP8, SPARC, CSF3, OGDHL, MAPK12, CDKN1C, ETV1, ADAM12,
BNIP1, CPM, FBLN5, APC, PNPLA3, CLIC4, MKRN7P, NGFR, ID2, MAN1A1, NEFH, HLA-J, AHNAK, FGFR1, MUC7, PSMD5, ST8SIA5, RGS2, PDE4B, ATP11A, SLC13A1, PPP1R16B, SOCS1, MRPL41, RASGRF1,
CXCL8, CXCL5, TRBC2, APBA2, ALOX15B, IL18R1, HHIPL2, DUSP4, ELOVL6, GOSR2, TRHDE, U4, GLUL, STAM2, ENPP2, LCP2, RNASE6, CDH15, PAX8, DENND5B, PLK2, RTP4, CAMK2A, H2AC4, DOCK10,
BTK, SYNE1, CHN1, CPSF1, TFPI2, SLC6A11, CRHR2, CDH11, CCN2, AIF1, MAP3K1, LMO4, PCDH9, FCGR2B, EGFR, ZNF215, IFI30, TCF4, PGGT1B, ASPN, RIGI, UPB1, SERPING1, CLIP4, PDPN,
SPDEF, NRN1, CXCL6, IL21R, PLCL2, SLC9D1, ST18, EHMT2, PLXNC1, GABPB1, IGLL3P, PI3, ITGA1, PITX2, IL15RA, GAS1, SLC6A14, CXCL12, AKAP6, IFIH1, ADGRG6, C4B, P2RY14, GNAO1, ZBED2,
ELL2, ASPH, RUNX1, PPP2R5C, CLCF1, AFDN, CDK5, ANKRD6, ARHGDIB
